TSPAN32 (Homo sapiens): relations recorded in MSigDB transcription factor motif sets

TSPAN32 has its expression controlled by GATA6; RUNX1; TFAP4.